Disease: Niemann-Pick disease type B
Species: Mus musculus
Database: Alliance of Genome Resources disease annotations
Description: A Niemann-Pick disease characterized by visceral involvement only and survival into adulthood that has material basis in an autosomal recessive mutation of the SMPD1 gene on chromosome 11p15.4.
Identifier: DOID:0070112
Synonyms: acid sphingomyelinase deficiency, visceral type; Niemann Pick's disease type B; Niemann-Pick disease, adult non neuronopathic; Niemann-Pick disease, non neuronopathic type; Niemann-Pick disease, visceral; sphingomyelin/cholesterol lipidosis
Parent terms: is a Niemann-Pick disease
Evidence codes: IEA electronic annotation

Associated genes (1):
- Smpd1 (sphingomyelin phosphodiesterase 1, acid lysosomal): implicated via orthology, IEA based on SMPD1 (Hsa)
